14678982-Table4
Homo sapiens, Harmonizome dataset GeneSigDB Published Gene Signatures

Study: PMID:14678982
Link: http://genesigdb.org/genesigdb/signaturedetail.jsp?signatureId=14678982-Table4
Set type: PubMedID
Association: gene-PubMedID associations by PubMedID of publication reporting gene signature
Measurement: association by data aggregation

Genes (54):
ACSS2 AKR1B1 AKR1B10 ALDH3A1 ANXA10 APOB ARF1 ATP4B BLTP2 BZW1 CHD4 CUEDC2 DNAJB1 F8A1 FBLN1 GKN1 GSN HFE HPGD IGLJ3 INPP5E IRAK1 ITGA10 KCNE2 KLF4
KLK5 LIPA LIPF LTBP4 LTF MEST MON1B MYEF2 NECTIN2 NFE2L2 NR2F2 NRSN2 PDCD4 PGC PGRMC2 PIGH PSCA PXMP2 RPL11 SELENOP STRN4 TFF1 TFF2 TSNAX TSR1
TUBE1 TXNIP VSIG2 XBP1
